Organism: Mus musculus
Source: Enrichr library MGI Mammalian Phenotype Level 4 2024
Set type: genes associated with a phenotype
Resource: http://www.informatics.jax.org/

Genes (10):
- Hsf2 (heat shock factor 2)
- Arid4a (AT-rich interaction domain 4A)
- Fanca (Fanconi anemia, complementation group A)
- Cyp19a1 (cytochrome P450, family 19, subfamily a, polypeptide 1)
- Fshr (follicle stimulating hormone receptor)
- Efna5 (ephrin A5)
- Foxc1 (forkhead box C1)
- Esr1 (estrogen receptor 1 (alpha))
- Inha (inhibin alpha)
- Nr1h3 (nuclear receptor subfamily 1, group H, member 3)

Gene list: Ovary Hemorrhage MP:0004834
